positive regulation of cardioblast differentiation
Homo sapiens, Harmonizome dataset GO Biological Process Annotations 2015

Any process that activates or increases the frequency, rate or extent of cardioblast differentiation, the process in which a relatively unspecialized mesodermal cell acquires the specialized structural and/or functional features of a cardioblast. A cardioblast is a cardiac precursor cell. It is a cell that has been committed to a cardiac fate, but will undergo more cell division rather than terminally differentiating. (Gene Ontology, GO_0051891)

Link: http://amigo.geneontology.org/amigo/term/GO:0051891
Set type: biological process

Genes (5):
TGFB2, GATA4, GATA6, TBX5, NKX2-5
